JAZF1 (JAZF zinc finger 1)
Homo sapiens, ChEA3 tissue library, cervix

Content: genes co-expressed with the factor in samples of this tissue

Co-expressed genes (300):
TRO, PPFIA2, PTPRD, PGM5, SCN2A, C1QTNF7, TMEM200C, KCNMA1, CCDC80, ADGRL3, TRHDE, RASGRF2, PEG3, CYP2U1, KLF17P2, STON1-GTF2A1L, CCDC85A, SGCD, TUBA1A, SNCAIP, DCHS1, ZNF135, RUNX1T1, TMEM26, TMEM98,
MYLK, TSPAN11, FOXN3, ARHGEF25, MMP16, ANKRD35, GASK1B, ZFTA, PRLR, RP11-566K19.5, SHC3, IRAG1, RMDN2, LRRC32, HOXA10, SEMA5A, MFAP5, LAMA2, IRS4, UBE2Q2, LTBP2, ZNF32, GRIA3, HAND2, TTLL1,
GOLM2, PRR16, LCNL1, LRFN5, PIP4P2, RP11-815J4.6, HPSE2, ITGBL1, MEGF10, PDZRN3, TMEM132B, NXF4, SYT9, DAAM2, HSD17B6, MRGPRF, CADPS2, RASL12, DIP2C, PABPC5, FRZB, CYS1, LARGE1, KDR, LDB2,
SLC5A9, CACNA1C, THSD7A, SMO, HYDIN2, BACE1, AC011043.1, KALRN, AF001550.9, SFRP4, ESR1, PODN, RP11-632K20.2, GOLGA8VP, DPT, PTPN21, AC010091.1, ZCCHC24, PNMA8B, SLC1A7, RARB, PIWIL4, BAALC, GNG2, NR2F2,
CTD-2331H12.5, ARMH4, KCNJ8, LOXL1, MAPK10, OAZ2, TRPA1, CACNA1H, TEK, DDIT4L, SCN3A, NRP1, JCAD, HTR2A, SULF1, MARCHF8, NDN, FGF10, CBR3, ZNF300P1, ABCA9, IL6ST, STARD13, FAM228A, ADGRL4,
RSPO1, RP11-578F21.10, TMEM132D, HOXA9, IDS, ZRANB1, MRPS6, SSPN, DRAM1, GPRASP1, SALL1, VIM, ZNF254, ERICH2, NEFL, ATOSA, PDGFRB, RP11-611L7.2, TBC1D2B, APBA1, ERMAP, PLA2R1, GSN, ZNF275, RP11-248C1.3,
L3MBTL3, PCDHGA4, RAI2, RP3-393P12.1, ZEB1, MTURN, ADCY4, BTNL2, ALDOB, SCN9A, XYLT1, ABCB4, AMD1P1, PRKG1, KIAA1755, TMEM229A, CTTNBP2, NFASC, CNTN4, LARP6, ALDH1A2, SALL2, GCOM1, VEPH1, EPHB6,
AC240274.1, TTC3P1, ZNF423, OS9, TRIL, SOX5, PPP1R3B, ACSS3, NRP2, FIBIN, WASHC2A, SERTM2, MAP6, ASXL3, ZNF404, FMOD, LGR5, SCN8A, HOXA11, CCDC181, TSHZ3, PCDHGA2, CPO, CSRNP3, ARMCX4,
HDX, DPP4, ST13, IL33, WASHC2C, BDKRB2, PCDHB5, GDF7, NCAM1, NR2F1, FAT3, CHL1, AMOT, NREP, RP11-136C24.3, FAP, IQSEC3, ZNF454, PABPC1P4, ATE1OSP, CTTNBP2NL, RNF185, RNASE4, IL17B, CCDC39,
APOD, MOCS1, CLVS2, MITF, RCAN2, COL21A1, OLFML3, ZNF521, PCDHGA3, NPR2, ZNF322, ZFP90, C3orf80, MAGEL2, RNF144A, EHBP1, GNA14, LRRC37A16P, TMEM252, DCAF12L2, PLXNA4, RGS8, FTCD, CPEB2, GALNT11,
NBPF14, SBSN, TSLP, ZCCHC18, MOXD1, CLIC4, FAM90A26, CNIH3, ADCY8, GASK1A, PLPP4, LMOD1, USP30, CAPN9, CLSTN2, HEPH, RPL23AP49, ANK2, IGSF22, HOXA13, PRICKLE2, RP11-903H12.5, XG, SNRPCP3, SNX9,
GPRASP2, RGL1, BNC2, VCAN, AKAP19, EPS8, GOLGA6L5P, OR10AB1P, ISLR, RP11-89K11.1, DIRC3, OR2A9P, ACTG2, PGR, DPY19L2, SSC5D, XPNPEP2, SPARCL1, ACTA2, CLEC3B, MGP, FREM1, TRPC5OS, OR2C3, RP11-748H22.1
